congenital dyserythropoietic anemia
Caenorhabditis elegans, Alliance of Genome Resources disease annotations

A congenital hemolytic anemia characterized by ineffective erythropoiesis, and resulting from a decrease in the number of red blood cells (RBCs) in the body and a less than normal quantity of hemoglobin in the blood.

Identifier: DOID:1338
Synonyms: Congenital Dyserythropoietic Anemias; congenital dyshaematopoietic anaemia
Parent terms: is a congenital hemolytic anemia
Child terms with annotated genes: congenital dyserythropoietic anemia type IIIb (1); Majeed syndrome (1); congenital dyserythropoietic anemia type IIIa (1); congenital dyserythropoietic anemia type II (1)
Evidence codes: IEA electronic annotation

Associated genes (2):
- cyk-1 (WAPL domain-containing protein): implicated via orthology, IEA based on Diaph3 (Mmu)
- aman-2 (Alpha-mannosidase): implicated via orthology, IEA based on Man2a1 (Mmu)

Further genes annotated to more specific terms (4):
- zen-4 (Kinesin-like protein)
- cyk-4 (Rac GTPase-activating protein 1)
- sec-23 (Protein transport protein SEC23)
- lpin-1 (LNS2/PITP domain-containing protein)
